Disease: endometriosis
Species: Mus musculus
Database: Rat Genome Database disease ontology annotations
Description: A female reproductive system disease characterized by the growth of endometrial tissue outside the uterine body.
Identifier: DOID:289
Synonyms: ENDO1; endometrioma; endometriomas; endometrioses
Parent terms: is a female reproductive system disease
Child terms with annotated genes: endometriosis of pelvic peritoneum (1); endometrial cancer (8112); endometriosis of uterus (4)
Further genes annotated only to more specific terms: 7998
Evidence codes: IAGP association of genotype and phenotype; IDA direct assay; IEP expression pattern; ISO sequence orthology

Genes annotated directly (210):
- Abcc4: ISO from CTD PMID:25446850
- Abcc9: ISO from CTD PMID:20864642
- Abi3bp: ISO from CTD PMID:20864642
- Acta2: ISO from CTD PMID:20864642
- Akr1b1: ISO from CTD PMID:25446850
- Akr1c18: ISO from CTD PMID:21232532
- Akr1c20 (aldo-keto reductase family 1, member C20): ISO from CTD PMID:21232532
- Akr1c21: ISO from CTD PMID:21232532
- Ang: ISO PMID:14748845; ISO PMID:15236995
- Ank: ISO from CTD PMID:20864642
- Ankrd1 (ankyrin repeat domain 1): ISO from CTD PMID:20864642
- Ano4: ISO from CTD PMID:20864642
- Areg (amphiregulin): ISO from CTD PMID:20864642
- Arhgap28: ISO from CTD PMID:20864642
- Arnt: ISO from CTD PMID:22138541
- Bax: treatment, ISO PMID:23406865
- Bcl2: ISO PMID:17693084 | treatment, ISO PMID:23406865; ISO PMID:25937801
- Bcl2l1: treatment, ISO PMID:25937801
- Birc5: ISO PMID:18386577
- Bmp7: ISO from CTD PMID:21063030
- Brd8: ISO from CTD PMID:22138541
- Brip1: ISO from ClinVar PMID:22237106
- C1rb: ISO from CTD PMID:20864642
- Ccl1: ISO from CTD PMID:30579999
- Ccl11: ISO PMID:18595729; ISO from CTD PMID:30579999
- Ccl2: ISO PMID:15005786
- Ccl22: ISO from CTD PMID:30579999
- Ccl5: ISO PMID:18595729
- Ccne2: ISO from CTD PMID:20864642
- Cd226: ISO from CTD PMID:20864642
- Cd36: ISO PMID:19606481
- Cd55: ISO from CTD PMID:21063030
- Cfd: ISO from CTD PMID:21063030
- Cldn1: ISO from CTD PMID:20864642
- Cnih3 (cornichon family AMPA receptor auxiliary protein 3): ISO from CTD PMID:20864642
- Cnr1: ISO from CTD PMID:20864642
- Cops2 (COP9 signalosome subunit 2): ISO from CTD PMID:22138541
- Cpm (carboxypeptidase M): ISO from CTD PMID:20864642
- Cryba1: ISO from ClinVar PMID:11006214
- Csf1: ISO PMID:22365076
- Ctnnb1: ISO PMID:29462326
- Cxcl13: ISO from CTD PMID:30579999
- Cxcl14: ISO from CTD PMID:21063030
- Cxcl15: ISO PMID:25704572; ISO PMID:29962266
- Cxcl9 (C-X-C motif chemokine ligand 9): ISO from CTD PMID:30579999
- Cyb5a: ISO from CTD PMID:20864642
- Cyp19a1: ISO from CTD PMID:18815356; ISO PMID:23406865; ISO PMID:8550748
- Cyp1a1: ISO PMID:18849443
- Cyp26a1: ISO from CTD PMID:21063030
- Dcstamp: ISO from CTD PMID:20864642
- Ddx5: ISO from CTD PMID:22138541
- Depp1: ISO from CTD PMID:20864642
- Dicer1: ISO from CTD PMID:21063030
- Dio2: ISO from CTD PMID:21063030
- Dkk1: ISO from CTD PMID:21063030
- Dnmt1: ISO PMID:21316665
- Dnmt3a: ISO PMID:17081533
- Dnmt3b: ISO PMID:17081533
- Dusp1: ISO from CTD PMID:21063030
- Ebag9: ISO PMID:16112719
- Egfr: ISO from CTD PMID:21063030
- Egr1: ISO PMID:23427178
- Elavl1: ISO from CTD PMID:20889954
- Enpp1: ISO from CTD PMID:20864642
- Errfi1: ISO from CTD PMID:20864642
- Esr1: ISO PMID:16500359
- Esr2 (estrogen receptor 2 (beta)): IDA PMID:15618247; ISO from CTD PMID:17625110
- Ezh2: treatment, ISO PMID:32651901
- Fam180a: ISO from CTD PMID:20864642
- Fbln1: ISO from CTD PMID:20864642
- Fbn1: ISO from CTD PMID:21063030
- Fgfr2: ISO PMID:17482184
- Fkbp5: ISO from CTD PMID:20864642
- Fmo2: ISO from CTD PMID:20864642
- Fos (Fos proto-oncogene, AP-1 transcription factor subunit): ISO from CTD PMID:23284138
- Foxp3: severity, ISO PMID:22541024
- Gc (vitamin D binding protein): severity, ISO PMID:18334925
- Ghrh: ISO PMID:11163834
- Gper1: IEP PMID:32152908; ISO PMID:22520060
- Gpx3: ISO from CTD PMID:20864642
- Greb1: ISO from CTD PMID:23104006
- H2-Eb1: severity, ISO PMID:20797713
- Hbegf: ISO from CTD PMID:20864642
- Hdac1: ISO from CTD PMID:22138541
- Hdac2: ISO from CTD PMID:22138541 | treatment, ISO PMID:20884991
- Hdac3: IAGP from MouseDO
- Hs3st3b1: ISO from CTD PMID:20864642
- Hsd17b1: ISO from CTD PMID:18815356
- Hsd17b2: ISO from CTD PMID:18815356
- Ido1: ISO from CTD PMID:21063030
- Ifit1bl1: ISO from CTD PMID:20864642
- Ifng: ISO PMID:29477012
- Ifngr1: ISO from CTD PMID:21063030
- Igf1: ISO from CTD PMID:21063030
- Igfbp1: ISO from CTD PMID:20864642
- Igfbp6: ISO from CTD PMID:21063030
- Ihh: ISO from CTD PMID:21063030
- Il10: ISO from CTD PMID:30579999 | treatment, ISO PMID:21665488
- Il15 (interleukin 15): ISO from CTD PMID:21063030
- Il1r1: ISO from CTD PMID:20864642
- Il7r: ISO from CTD PMID:20864642
- Impa2: ISO from CTD PMID:20864642
- Itga2: ISO from CTD PMID:20864642
- Itgb1: ISO from CTD PMID:21063030
- Itgb3bp: ISO from CTD PMID:22138541
- Itgb8: ISO from CTD PMID:20864642
- Kdr (kinase insert domain protein receptor): ISO PMID:20056215
- Klf13: ISO from CTD PMID:21063030
- Klf9: ISO from CTD PMID:21063030
- Kras: IAGP from MouseDO; ISO from CTD PMID:23284138
- Lamb1: ISO from CTD PMID:21063030
- Lmod1: ISO from CTD PMID:20864642
- Lrrk2: ISO from CTD PMID:20864642
- Ltf: ISO from CTD PMID:21063030
- Lyn: ISO PMID:17845203
- Maoa: ISO from CTD PMID:21063030
- Maob (monoamine oxidase B): ISO from CTD PMID:21063030
- Mapk8: ISO PMID:25207642
- Mdk: ISO PMID:15734764
- Med1: ISO from CTD PMID:22138541
- Med14: ISO from CTD PMID:22138541
- Med16: ISO from CTD PMID:22138541
- Med17 (mediator complex subunit 17): ISO from CTD PMID:22138541
- Med4: ISO from CTD PMID:22138541
- Mir21a: ISO from CTD PMID:21063030
- Mmp2: ISO PMID:20056200
- Mmp9: ISO PMID:20085636
- Mta1: ISO from CTD PMID:22138541
- Mta2 (metastasis-associated gene family, member 2): ISO from CTD PMID:22138541
- Mylip: ISO from CTD PMID:20864642
- Ncoa1 (nuclear receptor coactivator 1): ISO from CTD PMID:22138541
- Ncoa6: ISO from CTD PMID:22138541
- Ncor1: ISO from CTD PMID:22138541
- Ndnf: ISO from CTD PMID:20864642
- Nedd4l: ISO from CTD PMID:20864642
- Nefm: ISO from CTD PMID:20864642
- Nfkbia: ISO PMID:23954358
- Nr1d2: ISO from CTD PMID:22138541
- Nr2c1: ISO from CTD PMID:22138541
- Nr2c2: ISO from CTD PMID:22138541
- Nr2f2: ISO from CTD PMID:22138541
- Nr2f6: ISO from CTD PMID:22138541
- Nr3c1: ISO from CTD PMID:22138541
- Nr3c2: ISO from CTD PMID:22138541
- Nr4a1: ISO from CTD PMID:22138541
- Nr5a1 (nuclear receptor subfamily 5, group A, member 1): ISO from CTD PMID:17519303
- Nrp1: ISO from CTD PMID:21063030
- Ntrk1: IEP PMID:21385399
- Ntrk3: ISO from CTD PMID:21063030
- Olfm4 (olfactomedin 4): ISO from CTD PMID:21048224
- Osr2 (odd-skipped related 2): ISO from CTD PMID:20864642
- Pappa: ISO from CTD PMID:21063030
- Pax2 (paired box 2): ISO from CTD PMID:22473392
- Pdgfb (platelet derived growth factor subunit B): ISO from ClinVar PMID:25741868
- Pgr: ISO PMID:16126772; ISO from CTD PMID:20864642; ISO PMID:21166214
- Pkd1: ISO from ClinVar PMID:25741868
- Pla2g2a (phospholipase A2, group IIA (platelets, synovial fluid)): ISO from CTD PMID:25446850
- Plk1: ISO PMID:18353325
- Plxnc1: ISO from CTD PMID:20864642
- Prl: ISO from CTD PMID:11925390
- Prlr: ISO from CTD PMID:20864642
- Ptger2: ISO from CTD PMID:19407222
- Ptger4: ISO from CTD PMID:19407222
- Ptges: ISO PMID:17295901
- Ptgfr: ISO from CTD PMID:25446850
- Ptgs2: ISO PMID:20056215; ISO from CTD PMID:25446850 | treatment, ISO PMID:23406865
- Ptk2: ISO PMID:17543958
- Ptpn22: ISO PMID:20070289
- Rarb: ISO from CTD PMID:22138541
- Rasgrp1: ISO from CTD PMID:20864642
- Rasl11a: ISO from CTD PMID:20864642
- Rbpj: ISO from CTD PMID:22138541
- Rgs4: ISO from CTD PMID:20864642
- Rorb: ISO from CTD PMID:20864642
- Runx1: ISO PMID:17845203
- Rxfp1: ISO from CTD PMID:21063030
- Scgb3a1: ISO from CTD PMID:21063030
- Selenop: ISO from CTD PMID:20864642
- Sell: ISO PMID:17845203
- Serpinf1: ISO PMID:22975116 | treatment, ISO PMID:23466670
- Slc16a6 (solute carrier family 16 (monocarboxylic acid transporters), member 6): ISO from CTD PMID:20864642
- Slc1a1: ISO from CTD PMID:21063030
- Slc20a1 (solute carrier family 20, member 1): ISO from CTD PMID:20864642
- Slc40a1: ISO from CTD PMID:20864642
- Slc7a8: ISO from CTD PMID:20864642
- Smpdl3a: ISO from CTD PMID:20864642
- Sparcl1: ISO from CTD PMID:20864642
- Spink1: disease progression, ISO PMID:8988701
- Srd5a1: ISO from CTD PMID:21232532
- Srd5a2: ISO from CTD PMID:21232532
- Sst: ISO from CTD PMID:21063030
- Stc2: ISO from CTD PMID:20864642
- Suclg2: ISO from CTD PMID:23284138
- Sulf2: ISO from CTD PMID:20864642
- Tacstd2: ISO from CTD PMID:20864642
- Tagln: ISO from CTD PMID:21063030
- Tgfb2: ISO from CTD PMID:20864642
- Thra: ISO from CTD PMID:22138541
- Tmt1a: ISO from CTD PMID:20864642
- Tnc: ISO from CTD PMID:20864642
- Tnf: ISO from ClinVar PMID:12759288; ISO PMID:23427178 | treatment, ISO PMID:21741153
- Tnfrsf1b: ISO PMID:21481092 | treatment, ISO PMID:21741153
- Tob1: ISO from CTD PMID:21063030
- Trh: ISO from CTD PMID:21063030
- Txnip: ISO from CTD PMID:21063030
- Ust (uronyl-2-sulfotransferase): ISO from CTD PMID:20864642
- Vav1: ISO PMID:17845203
- Vcan: ISO from CTD PMID:21063030
- Vegfa: ISO PMID:20056215
- Vip: ISO PMID:18928861

Shown not to apply (2):
- Ar (androgen receptor)
- Fgfr2 : no association, ISO PMID:18285324
